Set: septin complex
Species: Homo sapiens
Database: Harmonizome dataset COMPARTMENTS Curated Protein Localization Evidence Scores
Description: A protein complex containing septins. Typically, these complexes contain multiple septins and are oligomeric. (Gene Ontology, GO_0031105)
Set type: cellular component
Association: protein-cellular component associations by integrating evidence from manual literature curation
Measurement: association by literature curation

Genes (11):
SEPTIN12, SEPTIN10, SEPTIN11, SEPTIN2, SEPTIN3, SEPTIN1, SEPTIN6, SEPTIN7, SEPTIN5, SEPTIN8, SEPTIN14
